# TBP-class protein binding (GO:0017025)

Organism: Danio rerio
Source: FishEnrichr library GO Molecular Function 2018
Set type: genes annotated to a Gene Ontology molecular function

Genes (11):
- psmc5 (proteasome 26S subunit, ATPase 5)
- psmc2 (proteasome 26S subunit, ATPase 2)
- psmc1b (proteasome 26S subunit, ATPase 1b)
- psmc1a (proteasome 26S subunit, ATPase 1a)
- gtf2a2 (general transcription factor IIA, 2)
- psmc3 (proteasome 26S subunit, ATPase 3)
- taf1 (TAF1 RNA polymerase II, TATA box binding protein (TBP)-associated factor)
- dr1 (down-regulator of transcription 1)
- psmc4 (proteasome 26S subunit, ATPase 4)
- psmc6 (proteasome 26S subunit, ATPase 6)
- taf12 (TAF12 RNA polymerase II, TATA box binding protein (TBP)-associated factor)
